Module: platelet activation (I) (M32.0)
Species: Homo sapiens
Database: Blood transcription modules (Li and others, 2014)

Genes (23):
- CORO1A (coronin 1A)
- TLN1 (talin 1)
- PPP1CA (protein phosphatase 1 catalytic subunit alpha)
- PFN1 (profilin 1)
- NR1H2 (nuclear receptor subfamily 1 group H member 2)
- ZYX (zyxin)
- NUCB1 (nucleobindin 1)
- GNAI2 (G protein subunit alpha i2)
- FLNA (filamin A)
- NRBP1 (nuclear receptor binding protein 1)
- AKT1 (AKT serine/threonine kinase 1)
- TGFB1 (transforming growth factor beta 1)
- PPP2R1A (protein phosphatase 2 scaffold subunit Aalpha)
- HGS (hepatocyte growth factor-regulated tyrosine kinase substrate)
- POR (cytochrome p450 oxidoreductase)
- APEH (acylaminoacyl-peptide hydrolase)
- GNB2 (G protein subunit beta 2)
- ACTN4 (actinin alpha 4)
- CCDC22 (CCC complex scaffolding subunit CCDC22)
- UBE2M (ubiquitin conjugating enzyme E2 M)
- H1-10 (H1.10 linker histone)
- ABHD17A (abhydrolase domain containing 17A, depalmitoylase)
- ACAP1 (ArfGAP with coiled-coil, ankyrin repeat and PH domains 1)
